snRNA transcription by RNA polymerase III
Drosophila melanogaster, Gene Ontology annotations

The synthesis of small nuclear RNA (snRNA) from a DNA template by RNA Polymerase III (Pol III), originating at a Pol III promoter.

Identifier: GO:0042796
Synonyms: snRNA transcription from Pol III promoter; snRNA transcription from RNA polymerase III promoter
Parent terms: is a transcription by RNA polymerase III; is a snRNA transcription
Aspect: biological process
Evidence codes: IBA biological aspect of ancestor; IDA direct assay

Genes annotated directly (5):
- Pbp45 (PSEA-binding protein 45kD): involved in, IDA PMID:23955442; IDA PMID:9310383; IDA PMID:9488474; IBA
- Pbp49 (PSEA-binding protein 49kD): involved in, IDA PMID:9310383; IDA PMID:9488474; IBA
- Pbp95 (PSEA-binding protein 95kD): involved in, IDA PMID:9310383; IDA PMID:9488474; IBA
- Polr3B (RNA polymerase III subunit B): involved in, IBA
- Tbp (TATA binding protein): involved in, IDA PMID:23955442; IDA PMID:8943346
